# SIBDR

Organism: Caenorhabditis elegans
Source: Alliance of Genome Resources curated wild-type expression

Receives a few synapses in the ring, has a posteriorly directed process that runs sublaterally

Genes expressed here (39):
- acr-15 (Acetylcholine receptor subunit alpha-type acr-15): (Nematoda Life Stage, in situ reporter) PMID:17081982
- acr-16 (Acetylcholine receptor subunit alpha-type acr-16): (Nematoda Life Stage, in situ reporter) PMID:17081982
- ceh-100 (Homeobox domain-containing protein): (L4 larva Ce, expression assay) PMID:32814896
- ceh-21 (Homeobox protein ceh-21): (L4 larva Ce, in situ reporter) PMID:32814896
- ceh-24 (Homeobox protein ceh-24): (2-fold embryo Ce, in situ reporter) PMID:28846083; (3-fold embryo Ce, in situ reporter) PMID:28846083; 9 more
- ceh-30 (Homeobox protein ceh-30): (L4 larva Ce, in situ reporter) PMID:32814896
- ceh-38 (Homeobox protein ceh-38;One cut domain family member): (L4 larva Ce, in situ reporter) PMID:32814896
- ceh-39 (Homeobox protein ceh-39): (L4 larva Ce, in situ reporter) PMID:32814896
- ceh-41 (Homeobox domain-containing protein): (L4 larva Ce, in situ reporter) PMID:32814896
- ceh-44 (Homeobox protein cut-like ceh-44): (L4 larva Ce, expression assay) PMID:32814896
- ceh-48 (One cut domain family member): (L4 larva Ce, in situ reporter) PMID:32814896
- ceh-58 (Homeobox domain-containing protein): (L4 larva Ce, expression assay) PMID:32814896
- ceh-74 (Homeobox domain-containing protein): (L4 larva Ce, in situ reporter) PMID:32814896
- ceh-82 (Homeobox domain-containing protein): (L4 larva Ce, in situ reporter) PMID:32814896
- ceh-88 (Homeobox domain-containing protein): (L4 larva Ce, in situ reporter) PMID:32814896
- ceh-89 (Homeodomain-only protein): (L4 larva Ce, expression assay) PMID:32814896
- cho-1 (High-affinity choline transporter 1): (Nematoda Life Stage, in situ reporter) PMID:26705699; (Nematoda Life Stage, in situ reporter) PMID:33378642
- dop-2 (Dopamine receptor 2): (Nematoda Life Stage, in situ reporter) PMID:33378642; (Nematoda Life Stage, in situ reporter) PMID:14568548
- fax-1 (Nuclear hormone receptor family member fax-1): (Nematoda Life Stage, immunohistochemistry) PMID:16183052
- glr-4 (GLutamate Receptor family (AMPA)): (Nematoda Life Stage, in situ reporter) PMID:11222641; (Nematoda Life Stage, in situ reporter) PMID:33378642
- glr-5 (GLutamate Receptor family (AMPA)): (Nematoda Life Stage, in situ reporter) PMID:11222641
- grk-2 (G protein-coupled receptor kinase 2): (Nematoda Life Stage, in situ reporter) PMID:28968387
- inx-12 (Innexin-12): (Nematoda Life Stage, in situ reporter) PMID:19621339
- inx-9 (Innexin): (Nematoda Life Stage, in situ reporter) PMID:19621339
- lim-4 (LIM/homeobox protein lim-4): (L4 larva Ce, in situ reporter) PMID:32814896
- lin-41 (Protein lin-41): (Nematoda Life Stage, expression assay) PMID:35622497
- nmr-1 (LITAF domain-containing protein): (Nematoda Life Stage, in situ reporter) PMID:33378642
- rig-6 (Contactin rig-6): (Nematoda Life Stage, in situ reporter) PMID:19341471
- sax-3 (Protein sax-3): (Nematoda Life Stage, in situ reporter) PMID:9458046; (Nematoda Life Stage, in situ reporter) PMID:33378642
- ser-2 (G-protein coupled receptors family 1 profile domain-containing protein;Tyramine receptor Ser-2): (Nematoda Life Stage, in situ reporter) PMID:33378642
- syg-1 (Ig-like domain-containing protein;Synaptogenesis protein syg-1): (Nematoda Life Stage, in situ reporter) PMID:19341471
- tmc-1 (Transmembrane channel-like protein 1): (Nematoda Life Stage, in situ reporter) PMID:25695879
- unc-17 (Vesicular acetylcholine transporter unc-17): (Nematoda Life Stage, in situ reporter) PMID:26705699
- unc-42 (Homeobox protein unc-42): (Nematoda Life Stage, expression assay) PMID:34165428; (Nematoda Life Stage, immunohistochemistry) PMID:10207148; 3 more
- unc-7 (Innexin;Innexin unc-7): (Nematoda Life Stage, in situ reporter) PMID:19621339
- unc-9 (Innexin;Innexin unc-9): (Nematoda Life Stage, in situ reporter) PMID:19621339
- vab-8 (Kinesin-like protein vab-8): (Nematoda Life Stage, immunohistochemistry) PMID:9581759
- zag-1 (Zinc finger E-box-binding homeobox protein zag-1): (L4 larva Ce, in situ reporter) PMID:32814896
- zfh-2 (Zinc Finger and Homeobox;Zinc finger homeobox protein 4;Zinc finger protein): (L4 larva Ce, expression assay) PMID:32814896

Identifier: WBbt:0004979
Parent terms: is a lateral ganglion right neuron; is a SIB; is a head neuron
